Cell type: T cells, Oral
Species: Homo sapiens
Database: singleCellBase
Papers: High expression of ACE2 receptor of 2019-nCoV on the epithelial cells of oral mucosa
Tissue: Oral

Markers, PMID 32094336 (4):
- CD3G (CD3 gamma subunit of T-cell receptor complex)
- CD3E (CD3 epsilon subunit of T-cell receptor complex)
- CD3D (CD3 delta subunit of T-cell receptor complex)
- CD2 (CD2 molecule)
